# MP:0011682 renal glomerulus cysts

Organism: Mus musculus
Source: Enrichr library MGI Mammalian Phenotype 2017
Set type: genes associated with a phenotype

Genes (16):
- Arhgap35 (Rho GTPase activating protein 35)
- Bbs4 (Bardet-Biedl syndrome 4)
- Crim1 (cysteine rich transmembrane BMP regulator 1)
- Kirrel1 (kirre like nephrin family adhesion molecule 1)
- Lgmn (legumain)
- Ltbp1 (latent transforming growth factor beta binding protein 1)
- Nek8 (NIMA (never in mitosis gene a)-related expressed kinase 8)
- Pcnt (pericentrin (kendrin))
- Pkhd1 (polycystic kidney and hepatic disease 1)
- Plxnd1 (plexin D1)
- Ptgs2 (prostaglandin-endoperoxide synthase 2)
- Sdccag8 (serologically defined colon cancer antigen 8)
- Slit3 (slit guidance ligand 3)
- Umod (uromodulin)
- Wdpcp (WD repeat containing planar cell polarity effector)
- Wnt9b (WNT family member 9B)
